regulation of interleukin-10 production
Mus musculus, Gene Ontology annotations

Any process that modulates the frequency, rate, or extent of interleukin-10 production.

Identifier: GO:0032653
Synonyms: regulation of IL-10 production
Parent terms: is a regulation of cytokine production
Regulates: regulates interleukin-10 production
Child terms with annotated genes: negative regulation of interleukin-10 production (22); positive regulation of interleukin-10 production (46)
Aspect: biological process
Evidence codes: IDA direct assay; ISO sequence orthology

Genes annotated directly (2):
- Psg18 (pregnancy specific beta-1-glycoprotein 18): acts upstream of or within, IDA PMID:10974008
- Cd47 (CD47 antigen (Rh-related antigen, integrin-associated signal transducer)): involved in, ISO

Further genes annotated to more specific terms (65):
- Tnfrsf21 (tumor necrosis factor receptor superfamily, member 21)
- Syk (spleen tyrosine kinase)
- Epx (eosinophil peroxidase)
- Trib2 (tribbles pseudokinase 2)
- Tslp (thymic stromal lymphopoietin)
- Cd40lg (CD40 ligand)
- Jak3 (Janus kinase 3)
- Inava (innate immunity activator)
- Ptger4 (prostaglandin E receptor 4 (subtype EP4))
- Prg2 (proteoglycan 2, bone marrow)
- Ager (advanced glycosylation end product-specific receptor)
- Ido1 (indoleamine 2,3-dioxygenase 1)
- Gdnf (glial cell line derived neurotrophic factor)
- Tlr4 (toll-like receptor 4)
- Ptger2 (prostaglandin E receptor 2 (subtype EP2))
- Cd28 (CD28 antigen)
- Vsir (V-set immunoregulatory receptor)
- Tnfrsf9 (tumor necrosis factor receptor superfamily, member 9)
- Fcer1g (Fc receptor, IgE, high affinity I, gamma polypeptide)
- Hgf (hepatocyte growth factor)
- Tlr2 (toll-like receptor 2)
- Prkcz (protein kinase C, zeta)
- Cd46 (CD46 antigen, complement regulatory protein)
- Hmgb1 (high mobility group box 1)
- Rbm47 (RNA binding motif protein 47)
- Bcl3 (B cell leukemia/lymphoma 3)
- Sash3 (SAM and SH3 domain containing 3)
- Il20rb (interleukin 20 receptor beta)
- Nod2 (nucleotide-binding oligomerization domain containing 2)
- Fcgr2b (Fc receptor, IgG, low affinity IIb)
- Plcg2 (phospholipase C, gamma 2)
- Dll1 (delta like canonical Notch ligand 1)
- Il4 (interleukin 4)
- Il12b (interleukin 12b)
- F2rl1 (F2R like trypsin receptor 1)
- Btk (Bruton agammaglobulinemia tyrosine kinase)
- Pibf1 (progesterone immunomodulatory binding factor 1)
- Tigit (T cell immunoreceptor with Ig and ITIM domains)
- Isg15 (ISG15 ubiquitin-like modifier)
- Trem2 (triggering receptor expressed on myeloid cells 2)
- Tusc2 (tumor suppressor 2, mitochondrial calcium regulator)
- Cd274 (CD274 antigen)
- Hspd1 (heat shock protein 1 (chaperonin))
- Rad21 (RAD21 cohesin complex component)
- Il21 (interleukin 21)
- Mir98 (microRNA 98)
- Cd83 (CD83 antigen)
- Irf4 (interferon regulatory factor 4)
- Xcl1 (chemokine (C motif) ligand 1)
- Il23r (interleukin 23 receptor)
- Foxp3 (forkhead box P3)
- Il13 (interleukin 13)
- Pycard (PYD and CARD domain containing)
- Tlr9 (toll-like receptor 9)
- Tyrobp (TYRO protein tyrosine kinase binding protein)
- Clec7a (C-type lectin domain family 7, member a)
- Cd84 (CD84 antigen)
- Il6 (interleukin 6)
- Thbs1 (thrombospondin 1)
- Il23a (interleukin 23, alpha subunit p19)
- Pdcd1lg2 (programmed cell death 1 ligand 2)
- Stat3 (signal transducer and activator of transcription 3)
- Lgals9 (lectin, galactose binding, soluble 9)
- Tnfsf4 (tumor necrosis factor (ligand) superfamily, member 4)
- Lilra5 (leukocyte immunoglobulin-like receptor, subfamily A (with TM domain), member 5)
